Set: PANULISIB
Species: Homo sapiens
Database: Harmonizome dataset DGIdb Drug Targets 2026
Link: https://dgidb.org/results?searchType=drug&searchTerms=PANULISIB
Set type: drug
Association: protein-drug associations by data aggregation and curation
Measurement: association by data aggregation

Genes (11):
ACVRL1, PIK3R5, PIK3R3, PIK3R2, PIK3R1, PTEN, PIK3CA, PIK3CG, PIK3CD, PIK3CB, MTOR
